# PIK3CD

Organism: Homo sapiens
Source: miEAA, miRTarBase mature

microRNAs (29):
hsa-miR-101-3p hsa-miR-10b-5p hsa-miR-125b-5p hsa-miR-199a-5p hsa-miR-25-3p hsa-miR-25-5p hsa-miR-30a-5p hsa-miR-32-5p hsa-miR-3622a-3p hsa-miR-3622b-3p hsa-miR-363-3p hsa-miR-367-3p hsa-miR-4433a-3p hsa-miR-4690-3p hsa-miR-4768-3p hsa-miR-4786-5p hsa-miR-500a-3p hsa-miR-544b hsa-miR-5685 hsa-miR-582-5p hsa-miR-655-5p hsa-miR-658 hsa-miR-663a hsa-miR-6765-3p hsa-miR-6807-5p
hsa-miR-7-5p hsa-miR-7162-3p hsa-miR-92a-3p hsa-miR-92b-3p
